Gene set: IRBESARTAN
Species: Homo sapiens
Database: Harmonizome dataset DGIdb Drug Targets 2026
Link: https://dgidb.org/results?searchType=drug&searchTerms=IRBESARTAN
Set type: drug
Association: protein-drug associations by data aggregation and curation
Measurement: association by data aggregation

Genes (7):
APOB SLC10A1 AGTR1 APOE SLC2A4 CYP1A2 CYP3A4
